Organism: Homo sapiens
Source: miEAA, NPInter mature

microRNAs (23):
- hsa-miR-1197
- hsa-miR-218-1-3p
- hsa-miR-504-5p
- hsa-miR-1265
- hsa-miR-455-3p
- hsa-miR-1914-3p
- hsa-miR-324-3p
- hsa-miR-216b-5p
- hsa-miR-4279
- hsa-miR-124-3p
- hsa-miR-497-3p
- hsa-miR-4291
- hsa-miR-15a-3p
- hsa-miR-541-3p
- hsa-miR-877-3p
- hsa-miR-10a-3p
- hsa-miR-195-3p
- hsa-miR-181a-3p
- hsa-miR-532-3p
- hsa-miR-424-3p
- hsa-miR-642a-5p
- hsa-miR-15b-3p
- hsa-miR-188-3p

microRNA set: EIF2B2
